# pheromone-induced cell cycle arrest: absent (WHWLQLKPGQPMY)

Organism: Saccharomyces cerevisiae S288C
Source: Saccharomyces Genome Database phenotype annotations

Genes whose perturbation gives this phenotype (7):
- SIR3 (chromatin-silencing protein SIR3): conditional, classical genetics, elevated temperature (34°C) PMID:6993497
- SIR4 (chromatin-silencing protein SIR4): conditional, classical genetics, elevated temperature (34°C) PMID:6993497
- STE11 (mitogen-activated protein kinase kinase kinase STE11): conditional, classical genetics, elevated temperature (34°C) PMID:6993497
- STE12 (homeodomain family transcription factor STE12): conditional, classical genetics, elevated temperature (34°C) PMID:6993497
- STE2 (alpha-factor pheromone receptor STE2): conditional, classical genetics, elevated temperature (34°C) PMID:6993497
- STE5 (Ste5p): conditional, classical genetics, elevated temperature (34°C) PMID:6993497
- STE7 (mitogen-activated protein kinase kinase STE7): conditional, classical genetics, elevated temperature (34°C) PMID:6993497

Parent terms: is a pheromone-induced cell cycle arrest: absent
